# IRX4 (iroquois homeobox 4)

Organism: Homo sapiens
Source: ChEA3 tissue library, muscle
Content: genes co-expressed with the factor in samples of this tissue

Co-expressed genes (300):
NKX2-5 GJA3 GATA5 NKX2-6 IRX1 TRPC3 RADIL DOK4 OBSL1 SLC30A3 FBN2 ZSCAN1 ADGRB2 ISOC1 FAM201B KCNJ5 SPSB4 IRX2 SMAD6 WFIKKN1 C1QTNF4 RP11-578F21.10 MYH6 DIPK1B CREM
TLE6 ERBB2 GGT3P VSTM2L CYFIP2 HOXB1 GATA4 VCAM1 ANKRD63 PRDM16 MACROH2A2 GGT2P ATP1A1 PTH1R ARTN EZR CACNB2 GCK MMP15 FGF18 KIF26B KNDC1 MAGEF1 EFNB3 FAM222A
MYCN ID4 BMP2 GAL3ST3 BRINP2 FBH1 EPHB3 PKP2 BMP7 RTN4RL1 PPP1R13B TMEM163 CRIP2 HCN4 TAFA4 KCNH2 DOC2GP MIR1915HG CLCNKB EXTL3 CENPVL3 CDH3 NAA40 COL18A1 NPY5R
IGSF3 AKAP8L EMILIN2 PCYT1B KLHL14 PPP2R1A HEY2 TM7SF2 WNT2 OGDHL NRTN AMT SORCS1 PDK1 AC008132.14 IRX3 BEX4 BAMBI ZSCAN18 PLPPR3 PPP1R26 ETV1 TRIM24 PRKCZ COQ8B
MCRIP2P1 FXYD6 PDE6B TBX20 CENPVL1 RP11-141O19.1 LIX1 MYBPC3 LRFN1 ZNF219 EPHA8 PNMA3 TRH BMP5 KLHDC8B TBX10 APBB1 MYZAP CELSR1 LAPTM4B CLDN6 PDGFD FAM131C SREBF2 SPHKAP
TNNT2 CACFD1 LRRN4 TMC6 EPOR ISYNA1 MYL4 SORCS3 UNCX PFKP REEP6 SIX5 RP11-561C5.4 RHOT2 TGIF2 MTUS2 GATA6 SHROOM2 FOXH1 JPH3 ZNRF3 JUP PCDHAC2 WDR6 PCDH20
CRACR2B BIK LSR SNRPN HACD1 CORIN CGNL1 ODAM NOD1 MGAT3 RIMS3 SAMD10 MYL7 CERS4 MAPK4 SEPTIN5 SALL2 ZC4H2 CLCNKA CPS1 DDR1 DNAJC6 NUDT4 HK1 IL25
NINL QPRT PCDHB15 SOX12 PALM2AKAP2 SPINT2 WDR86 LLGL2 RBPMS2 EMID1 LBH PAQR6 MKRN1 ZMYM3 RP11-1348G14.6 ZNF48 TMEM200C HMGN3 HAND2 RP11-554D14.2 MAGED2 PLEKHG4B NLGN3 TSPYL3 NAP1L3
PLCXD3 DHRS13 TSEN54 AKIRIN1 EPB41L3 CCDC160 CIB2 DMWD PTH2 PYGB SH3GL3 CASKIN1 PCDHAC1 FHOD3 EHD4 ZNF467 NREP CBX4 TRMU FRMD4B CCDC8 MDK LRATD2 DMRTC1B SMIM1
RYR2 TMEM129 ATP5F1B NISCH GAS2L1P1 PCDHA2 IRF2BPL DPP3P2 MARCHF11 TPM1 CHD4 ARHGAP31 SMO CAMSAP3 CLDN9 MACROH2A1 NEBL CTPS2 IRX5 USP11 BRAT1 CCNJL DSP MSX2 PLD3
SMIM10L2A STRN4 SIPA1L2 GLP1R EGFEM1P GRID1 MAPKBP1 EFHC2 DLG3 RASL11B TNFRSF19 MAT1A ARHGAP42 CPSF1 CHMP4C RASSF5 AC010980.2 CLGN MCC MAN1C1 PIGQ CXXC4 MYL9 KCNMB4 MARK1
PGAM1 SC5D H1-10 CYTH2 SMIM10L2B ATXN7L3B GAS2L1P2 ST6GAL1 SACK1H FGFR3 FAAH2 KDM4B EHMT2 SEPTIN12 MEIS2 CDH2 ZCCHC3 LDHB COL2A1 NR2F6 TMEM125 HDAC5 CMTM5 PDXP GBA2
